RNA Polymerase I Transcription Initiation
Homo sapiens, Harmonizome dataset Reactome Pathways 2014

Link: http://www.reactome.org/PathwayBrowser/#/R-HSA-73762
Set type: pathway

Genes (46):
HDAC1, HDAC2, POLR1A, ERCC6, POLR2L, GTF2H1, MTA3, POLR2E, TAF1D, POLR1E, MTA1, CCNH, KAT2B, POLR1C, UBTF, EHMT2, ERCC2, RRN3, GTF2H3, TTF1, MNAT1, MBD3, TBP, TAF1A, GTF2H4,
CHD4, POLR2K, GATAD2B, GTF2H2, CDK7, POLR1D, POLR1F, POLR2F, TAF1C, CHD3, RBBP4, ERCC3, POLR1B, TAF1B, POLR1H, POLR2H, POLR1G, RBBP7, MTA2, GATAD2A, KAT2A
